Abnormal glucose homeostasis
Homo sapiens, Human Phenotype Ontology gene annotations

Abnormality of glucose homeostasis.

Identifier: HP:0011014
Parent terms: is a Abnormal homeostasis
Child terms with annotated genes: Hyperinsulinemia (163); Insulin resistance (103); Glucose intolerance (407); Impaired gluconeogenesis (3); Insulin insensitivity (3); Abnormal blood glucose concentration (363); Increased proinsulin:insulin ratio (2); Failure to elevate lactate upon ischemic exercise test (2)
Further genes annotated only to more specific terms: 763

Genes with this phenotype in their diseases (1):
- TFG (trafficking from ER to golgi regulator): Hereditary motor and sensory neuropathy, Okinawa type (ORPHA:90117, occasional)
